# proteasome binding (GO:0070628)

Organism: Danio rerio
Source: FishEnrichr library GO Molecular Function 2018
Set type: genes annotated to a Gene Ontology molecular function

Genes (16):
adrm1, bag6l, isg15, nedd8l, psmd14, psme4a, psme4b, psmg1, rad23aa, rad23ab, rad23b, rps27a, si:ch211-202a12, uba52, ubb, ubc
